ZNF564 (zinc finger protein 564)
Homo sapiens, ChEA3 tissue library, circulatory

Content: genes co-expressed with the factor in samples of this tissue

Co-expressed genes (300):
TBC1D32, TRNT1, ZNF429, ALG11, SUCLG2P4, ZNF141, EFCAB6, PTGR2, RP11-64D22.1, SCAPER, TMEM161B, ZNF559, RP11-455G16.1, CLHC1, RGR, PPP5D1P, ZNF667, PEX1, CHMP1B2P, ACSBG1, CCDC66, FYB2, TMEM67, ZNF626, THAP6,
ZNF529, RPS4XP5, SSBP2, MFSD8, GPALPP1, ZNF44, CPN2, POLR1HASP, CCDC90B, VPS36, ZNF675, SCG3, PPP2R5C, QTMAN, CCDC169, CCDC144BP, ZNF519, KCNV1, PTBP2, LYRM7, PDXDC2P, CTD-2554C21.2, CCDC180, ADH4, ZNF480,
CCDC171, HUNK, FAM47E, NPAP1, GALR1, RP11-157L3.11, AP002962.1, ACADSB, C12orf76, PARGP1, THAP5, PRDM5, ZNF37BP, ZNF546, CYP2C9, POTEC, CCDC122, BMS1P2, SNX13, SHPRH, HTN3, SAR1B, TMC2, SPATA6L, CYP46A1,
CTD-2026D20.3, THUMPD1, HTN1, TRAPPC3L, CAPS2, SPEF2, DELEC1, TMEM116, SLC22A25, BCLAF3, TCEANC2, GABPB2, LECT2, DRC8, ZNF382, ASCC1, ZNF765, TLL2, ACSM2A, IYD, WHAMMP3, ZNF471, CTCFL, MRPS17P1, ZDHHC15,
DYNAP, ZNF791, NME7, TENT2, MTRFR, MGAT4C, PIGB, RDH16, PPM1A, ST8SIA5, AGGF1P8, ZNF555, ZNF812P, ZNF615, ZNF37A, SULT1C5P, ZFR2, ODF2L, ABO, PRDM14, ZNF638, ADGRG2, RP11-153M7.3, B3GAT1, ZNF347,
RNPC3, C9orf85, ZNF670-ZNF695, ALG10B, GIN1, RP11-749H20.3, CDKL5, BEST3, RP11-44F14.1, LINS1, PRDM7, ARHGAP15, POLK, KIAA2012, PXMP4, EMSY, EPPIN, HTR3B, NAPB, PPP2R2B, USF3, ZNF441, CCDC144A, FBXO3, AL023806.1,
USP15, PATE4, ZNF780A, ZNF548, ZNF709, MUC20, TPRXL, EFCAB5, CCDC30, AP4S1, PATL2, GCSAML, RALGAPA1, PPP1R12A, ZNF573, CFAP69, GREB1, OLA1P3, RP11-646I6.3, ZNF470, FBXO25, LRRTM4, MTO1, CYP4V2, AKR1B15,
NXNL2, PAAF1, RP11-332O19.2, HLA-L, RP1-274L7.4, ASB3, ZNF577, AKAP9, UNC13C, SNX29P2, C8orf34, GGNBP1, ZSCAN30, ZNF844, DDHD1, EFCAB13, KDM4C, POC1B, ZNF562, ZNF283, PLEKHA5, ZNF225, CEP162, UBXN2B, PRRG4,
ZNF420, ARID2, RGMA, TTC34, MYSM1, USP45, TPTEP1, DTWD2, LCLAT1, ZNF736, ADCY2, C4BPB, NOPCHAP1, RP11-33B1.1, CEP112, AP3B2, FGF13, RP5-1063M23.3, FBXO24, ZNF644, PTCD3, GK5, TBL1XR1, ZNF542P, ZNF91,
ZRANB3, XRCC2, ATP10B, CIBAR1, SMIM8, SHC4, GLRA3, RP11-386I23.1, KIAA0825, CIMIP5, BBIP1, CEP57L1, CTD-2311M21.2, BMS1P1, SPTLC3, KCNJ5, IRAK1BP1, STK3, PUS7L, TRIM4, AC024560.3, MOSPD2, GOLGA2P5, ANKLE1, TUT4,
EYS, RPAP2, MAGI2, INTU, ADGRF1, PAPOLG, FAM153B, TEX35, CLLU1, PCDHA4, SERPINA10, IQCF3, SPP2, VNN3P, KRABD5, CD180, TEX9, STRC, GPR155, INO80D, KLHL8, ZNF280D, ZNF776, EFCAB3, ZNF621,
STK33, CCDC125, ERVW-1, TYW5, TMEM135, ZNF233, MTX3, PIK3C3, DENND1B, GADL1, AC008072.1, DPH6, DIP2C-AS1, TMEM236, ABHD12B, EFHC1, LHFPL5, FAM228B, CCDC148, PGBD2, SAMD8, GLB1L3, FAM227A, CLN5, LRRC49
